gga-miR-1596-3p
Gallus gallus, miRDB v6.0

Method: targets predicted by MirTarget, scored from 50 to 100; a score above 80 is most likely real

Predicted targets, score 80 to 90 (16):
- ITGA8 (integrin subunit alpha 8)
- ZNF207 (zinc finger protein 207)
- PCNX1 (pecanex 1)
- USP16 (ubiquitin specific peptidase 16)
- MGAT3 (beta-1,4-mannosyl-glycoprotein 4-beta-N-acetylglucosaminyltransferase)
- SORD (sorbitol dehydrogenase)
- MAOB (monoamine oxidase B)
- EOMES (eomesodermin)
- PTP4A3 (protein tyrosine phosphatase 4A3)
- ARL14 (ADP ribosylation factor like GTPase 14)
- ARHGAP1 (Rho GTPase activating protein 1)
- JAZF1 (JAZF zinc finger 1)
- BNIP2 (BCL2 interacting protein 2)
- EIF2D (eukaryotic translation initiation factor 2D)
- TMEM156 (transmembrane protein 156)
- TBC1D22A (TBC1 domain family member 22A)

Predicted targets, score 90 to 100 (7):
CETN2 LOC423731 PLXNA2 RC3H2 ROBO2 ZNF367 ZNF628

Transcript models since retired from RefSeq, score 80 or more (31):
- XM_004938372
- XM_004938814
- XM_004938815
- XM_004941591
- XM_015279343
- XM_015279350
- XM_015279361
- XM_015279396
- XM_015283152
- XM_015285179
- XM_015285185
- XM_015285194
- XM_015285671
- XM_015287238
- XM_015287240
- XM_015288299
- XM_015289726
- XM_015298528
- XM_015298532
- XM_015298535
- XM_015298548
- XM_015298556
- XM_015298560
- XM_015298564
- XM_015298573
- XM_015298594
- XM_015298603
- XM_015298609
- XM_015298613
- XM_015298618
- XM_015298628
